PANX1 (Homo sapiens): relations recorded in curated interaction databases

PANX1 interacts with AAAS (BioGRID) [PMID 34079125]; ACBD3 (BioGRID) [PMID 34079125]; ACSL3 (BioGRID) [PMID 34079125]; ADCY9 (BioGRID) [PMID 34079125]; ALDH3A2 (BioGRID) [PMID 34079125]; ANKLE2 (BioGRID) [PMID 34079125]; ANPEP (BioGRID) [PMID 34709727]; APOA2 (IntAct/BioGRID) [PMID 32296183]; APOL2 (IntAct/BioGRID) [PMID 32296183]; AQP2 (IntAct/BioGRID) [PMID 32296183]; ARF1 (BioGRID) [PMID 34079125]; ARFGAP3 (BioGRID) [PMID 34079125]; ARHGAP1 (BioGRID) [PMID 34079125]; ARL13B (BioGRID) [PMID 34079125]; ATP13A1 (BioGRID) [PMID 34079125]; ATP1A1 (BioGRID) [PMID 34079125]; ATP1B1 (BioGRID) [PMID 33961781]; ATP2B1 (BioGRID) [PMID 34079125]; ATP5F1C (BioGRID) [PMID 33961781]; ATP6AP2 (BioGRID) [PMID 34079125]; AUP1 (BioGRID) [PMID 34079125]; BAG3 (IntAct/BioGRID) [PMID 26496610]; BASP1 (BioGRID) [PMID 34079125]; BCAP31 (BioGRID) [PMID 34079125]; BCL2L2 (IntAct/BioGRID) [PMID 32296183].
PANX1 interacts with BCL2L2-PABPN1 (IntAct/BioGRID) [PMID 32296183]; BUD31 (IntAct/BioGRID) [PMID 28298427]; C1orf43 (BioGRID) [PMID 34079125]; C4orf3 (IntAct/BioGRID) [PMID 26186194, 28514442, 33961781]; C5AR2 (IntAct/BioGRID) [PMID 28514442, 33961781]; CA9 (BioGRID) [PMID 28692057]; CAMLG (BioGRID) [PMID 34079125]; CANX (BioGRID) [PMID 34079125]; CASP3 (IntAct/DIP) [PMID 20944749, 32494015]; CASP7 (IntAct/DIP) [PMID 20944749, 32494015]; CAV1 (BioGRID) [PMID 34079125]; CCDC47 (BioGRID) [PMID 34079125]; CD99 (BioGRID) [PMID 34079125]; CDC37 (IntAct/BioGRID) [PMID 26496610]; CDC42 (BioGRID) [PMID 31871319]; CDCA3 (BioGRID) [PMID 34079125]; CDIPT (BioGRID) [PMID 34079125]; CDK5RAP3 (BioGRID) [PMID 34079125]; CDKAL1 (BioGRID) [PMID 34079125]; CDKN2A (BioGRID) [PMID 34079125]; CFHR5 (IntAct/BioGRID) [PMID 32296183]; CHRNB2 (BioGRID) [PMID 33961781]; CHRNB4 (BioGRID) [PMID 33961781]; CISD2 (BioGRID) [PMID 34079125]; CKAP4 (BioGRID) [PMID 34079125].
PANX1 interacts with CLCA4 (BioGRID) [PMID 32296183]; CLCC1 (BioGRID) [PMID 34079125]; CLCN7 (BioGRID) [PMID 34079125]; CLPTM1L (BioGRID) [PMID 34079125]; COPA (BioGRID) [PMID 34079125]; CPNE8 (BioGRID) [PMID 34079125]; CTNND1 (BioGRID) [PMID 34079125]; CX3CL1 (BioGRID) [PMID 33961781]; CYB5A (BioGRID) [PMID 34079125]; CYB5R1 (BioGRID) [PMID 34079125]; DDRGK1 (BioGRID) [PMID 34079125]; DDX47 (BioGRID) [PMID 34079125]; DDX54 (BioGRID) [PMID 34079125]; DEPDC1B (BioGRID) [PMID 34079125]; DERL1 (BioGRID) [PMID 34079125]; DHCR24 (BioGRID) [PMID 34079125]; DHCR7 (BioGRID) [PMID 34079125]; DHRS7 (BioGRID) [PMID 34079125]; DNAJA2 (BioGRID) [PMID 34079125]; DNAJC1 (BioGRID) [PMID 34079125]; DNAJC16 (BioGRID) [PMID 34079125]; DOLPP1 (BioGRID) [PMID 34079125]; DSC2 (BioGRID) [PMID 34079125]; DSG2 (BioGRID) [PMID 34079125]; EBP (BioGRID) [PMID 34079125].
PANX1 interacts with EFNB1 (BioGRID) [PMID 34079125]; EFR3A (BioGRID) [PMID 34079125]; EFR3B (BioGRID) [PMID 34079125]; EIF2AK3 (BioGRID) [PMID 34079125]; EMC8 (BioGRID) [PMID 34079125]; EMD (BioGRID) [PMID 34079125]; EPB41L5 (BioGRID) [PMID 34079125]; EPHA2 (BioGRID) [PMID 34079125]; ESYT1 (BioGRID) [PMID 34079125]; ESYT2 (BioGRID) [PMID 34079125]; FAF2 (BioGRID) [PMID 34079125]; FAM83B (BioGRID) [PMID 34079125]; FAXDC2 (IntAct/BioGRID) [PMID 32296183]; FBXO7 (IntAct/BioGRID) [PMID 26496610]; FDFT1 (IntAct/BioGRID) [PMID 32296183]; FKBP8 (BioGRID) [PMID 34079125]; FLOT2 (BioGRID) [PMID 34079125]; FLVCR1 (BioGRID) [PMID 34079125]; FNDC3A (BioGRID) [PMID 34079125]; FPR2 (BioGRID) [PMID 33961781]; FYN (BioGRID) [PMID 34079125]; GNAS (BioGRID) [PMID 16293724]; GNL3 (BioGRID) [PMID 34079125]; GORASP2 (BioGRID) [PMID 34079125]; GPAT3 (BioGRID) [PMID 34079125].
PANX1 interacts with GPAT4 (BioGRID) [PMID 34079125]; GPR12 (BioGRID) [PMID 33961781]; GPRIN3 (BioGRID) [PMID 34079125]; GRAMD1A (BioGRID) [PMID 34079125]; GRPR (IntAct/BioGRID) [PMID 28514442, 33961781]; HCST (BioGRID) [PMID 33961781]; HLA-A (BioGRID) [PMID 34079125]; HM13 (BioGRID) [PMID 34079125]; HMOX2 (BioGRID) [PMID 34079125]; HPCAL1 (IntAct) [PMID 17036048]; HRAS (BioGRID) [PMID 30442766, 30639242]; HSD17B12 (BioGRID) [PMID 34079125]; HTR3A (IntAct/BioGRID) [PMID 28514442, 33961781]; IARS2 (BioGRID) [PMID 34079125]; IGF2R (BioGRID) [PMID 34079125]; INF2 (BioGRID) [PMID 34079125]; ITGB1 (BioGRID) [PMID 34079125]; JPH1 (BioGRID) [PMID 34079125]; KIF16B (BioGRID) [PMID 34079125]; KIF2A (BioGRID) [PMID 34079125]; KRAS (BioGRID) [PMID 30442766, 30639242, 34079125]; KTN1 (BioGRID) [PMID 34079125]; LAMTOR1 (BioGRID) [PMID 34079125]; LBR (BioGRID) [PMID 34079125]; LEMD3 (BioGRID) [PMID 34079125].
PANX1 interacts with LLGL1 (BioGRID) [PMID 34079125]; LMAN1 (BioGRID) [PMID 34079125]; LMNB1 (BioGRID) [PMID 34079125]; LNPK (BioGRID) [PMID 34079125]; LRRC59 (BioGRID) [PMID 34079125]; LSG1 (BioGRID) [PMID 34079125]; MACO1 (BioGRID) [PMID 34079125]; MARK2 (BioGRID) [PMID 34079125]; MARK3 (BioGRID) [PMID 34079125]; MBOAT7 (BioGRID) [PMID 34079125]; MIA3 (BioGRID) [PMID 34079125]; MIB1 (BioGRID) [PMID 34079125]; MMGT1 (BioGRID) [PMID 34079125]; MXRA7 (BioGRID) [PMID 34079125]; MYO1C (BioGRID) [PMID 34079125]; NDC1 (BioGRID) [PMID 34079125]; NF2 (BioGRID) [PMID 26549023]; NOC2L (BioGRID) [PMID 34079125]; NOTCH2 (BioGRID) [PMID 34079125]; NRAS (BioGRID) [PMID 30442766, 30639242]; NSDHL (BioGRID) [PMID 34079125]; NUMB (BioGRID) [PMID 34079125]; OCLN (BioGRID) [PMID 34079125]; OSBPL8 (BioGRID) [PMID 34079125]; OTULINL (BioGRID) [PMID 31056421].
PANX1 interacts with PALM2AKAP2 (BioGRID) [PMID 34079125]; PDE3B (BioGRID) [PMID 34079125]; PDZD8 (BioGRID) [PMID 34079125]; PEBP1 (BioGRID) [PMID 34079125]; PGRMC1 (BioGRID) [PMID 34079125]; PGRMC2 (BioGRID) [PMID 34079125]; PKMYT1 (BioGRID) [PMID 34079125]; POC5 (IntAct) [PMID 35709258]; PPFIBP1 (BioGRID) [PMID 34079125]; PREB (BioGRID) [PMID 34079125]; PSMD12 (BioGRID) [PMID 34079125]; PTPN1 (BioGRID) [PMID 34079125]; PTPN2 (BioGRID) [PMID 34079125]; PXN (BioGRID) [PMID 33243234]; RAB11A (BioGRID) [PMID 34079125]; RAB35 (BioGRID) [PMID 34079125]; RABL3 (BioGRID) [PMID 34079125]; RAC1 (BioGRID) [PMID 31871319]; RAC2 (BioGRID) [PMID 31871319]; RAC3 (BioGRID) [PMID 31871319]; RDH11 (BioGRID) [PMID 34079125]; RHOA (BioGRID) [PMID 31871319]; RHOB (BioGRID) [PMID 31871319, 34079125]; RHOC (BioGRID) [PMID 31871319]; RHOF (BioGRID) [PMID 31871319].
PANX1 interacts with RHOG (BioGRID) [PMID 31871319]; RHOH (BioGRID) [PMID 31871319]; RHOJ (BioGRID) [PMID 31871319]; RHOQ (BioGRID) [PMID 31871319]; RINT1 (BioGRID) [PMID 34079125]; ROR2 (BioGRID) [PMID 34079125]; RPL15 (BioGRID) [PMID 34079125]; RPL18A (BioGRID) [PMID 34079125]; RPL27A (BioGRID) [PMID 34079125]; RPL28 (BioGRID) [PMID 34079125]; RPL3 (BioGRID) [PMID 34079125]; RPL4 (BioGRID) [PMID 34079125]; RPL6 (BioGRID) [PMID 34079125]; RPL7A (BioGRID) [PMID 34079125]; RPS11 (BioGRID) [PMID 34079125]; RPS27A (BioGRID) [PMID 34079125]; RPS4X (BioGRID) [PMID 34079125]; RPS6KA2 (BioGRID) [PMID 31678930]; RPS9 (BioGRID) [PMID 34079125]; RTN3 (BioGRID) [PMID 34079125]; SCAMP1 (BioGRID) [PMID 34079125]; SCFD1 (BioGRID) [PMID 34079125]; SEC22B (BioGRID) [PMID 34079125]; SEC24A (BioGRID) [PMID 34079125]; SEC24B (BioGRID) [PMID 34079125].
PANX1 interacts with SEC63 (BioGRID) [PMID 34079125]; SENP2 (BioGRID) [PMID 34079125]; SIRT2 (BioGRID) [PMID 34079125]; SLC12A2 (BioGRID) [PMID 34079125]; SLC25A4 (BioGRID) [PMID 34079125]; SLC27A4 (BioGRID) [PMID 34079125]; SLC33A1 (BioGRID) [PMID 34079125]; SLC38A7 (IntAct/BioGRID) [PMID 32296183]; SLC39A6 (BioGRID) [PMID 34079125]; SLC3A2 (BioGRID) [PMID 34079125]; SLC4A2 (BioGRID) [PMID 34079125]; SLC4A7 (BioGRID) [PMID 34079125]; SLC6A8 (BioGRID) [PMID 34079125]; SLC7A5 (BioGRID) [PMID 34079125]; SLC9A1 (BioGRID) [PMID 34079125]; SMPD4 (BioGRID) [PMID 34079125]; SNAP23 (BioGRID) [PMID 34079125]; SNAP29 (BioGRID) [PMID 34079125]; SNAP47 (BioGRID) [PMID 34079125]; SOAT1 (BioGRID) [PMID 34079125]; SRPRA (BioGRID) [PMID 34079125]; SRPRB (BioGRID) [PMID 34079125]; SSR1 (BioGRID) [PMID 34079125]; STBD1 (BioGRID) [PMID 34079125]; STIM1 (BioGRID) [PMID 34079125].
PANX1 interacts with STIM2 (BioGRID) [PMID 34079125]; STT3B (BioGRID) [PMID 34079125]; STX18 (BioGRID) [PMID 34079125]; STX5 (BioGRID) [PMID 34079125]; SYNE1 (BioGRID) [PMID 34079125]; SYNE2 (BioGRID) [PMID 34079125]; TACC1 (BioGRID) [PMID 34079125]; TBL2 (BioGRID) [PMID 34079125]; TELO2 (BioGRID) [PMID 34079125]; TEX264 (BioGRID) [PMID 34079125]; THEM6 (BioGRID) [PMID 34079125]; TMCO1 (BioGRID) [PMID 34079125]; TMEM17 (IntAct/BioGRID) [PMID 26638075]; TMEM199 (BioGRID) [PMID 34079125]; TMEM209 (BioGRID) [PMID 34079125]; TMEM229B (IntAct/BioGRID) [PMID 32296183]; TMEM33 (BioGRID) [PMID 34079125]; TMEM97 (BioGRID) [PMID 34079125]; TMX1 (BioGRID) [PMID 34079125]; TNF (IntAct/BioGRID) [PMID 32296183]; TOMM22 (BioGRID) [PMID 34079125]; TOP3B (BioGRID) [PMID 35748872]; TOR1AIP1 (BioGRID) [PMID 34079125]; TOR1AIP2 (BioGRID) [PMID 34079125]; TRIM13 (BioGRID) [PMID 34079125].
PANX1 interacts with TRIM67 (BioGRID) [PMID 36215168]; TRPM7 (BioGRID) [PMID 34079125]; TUBG1 (BioGRID) [PMID 34079125]; TYROBP (BioGRID) [PMID 33961781]; TYW1 (BioGRID) [PMID 34079125]; UBA52 (BioGRID) [PMID 34079125]; UBAC2 (BioGRID) [PMID 34079125]; UBB (BioGRID) [PMID 34079125]; UBC (BioGRID) [PMID 34079125]; UBE2J1 (BioGRID) [PMID 34079125]; UBIAD1 (BioGRID) [PMID 34079125]; UBXN4 (BioGRID) [PMID 34079125]; UFL1 (BioGRID) [PMID 34079125]; USE1 (BioGRID) [PMID 34079125]; VAMP3 (BioGRID) [PMID 34079125]; VAMP5 (IntAct/BioGRID) [PMID 32296183]; VANGL1 (BioGRID) [PMID 34079125]; VANGL2 (BioGRID) [PMID 34079125]; VAPA (BioGRID) [PMID 34079125]; VAPB (BioGRID) [PMID 34079125]; VEZT (BioGRID) [PMID 34079125]; VIPR1 (BioGRID) [PMID 33961781]; VIRMA (BioGRID) [PMID 29507755]; VMP1 (BioGRID) [PMID 34079125]; VRK2 (BioGRID) [PMID 34079125].
PANX1 interacts with WDR41 (BioGRID) [PMID 34079125]; WFDC2 (IntAct/BioGRID) [PMID 32296183]; YIPF5 (BioGRID) [PMID 34079125]; YKT6 (BioGRID) [PMID 34079125]; ZC3HAV1 (BioGRID) [PMID 34079125]; ZDHHC5 (BioGRID) [PMID 34079125].